CTD Gene-Disease Associations
Organism: Homo sapiens
Source: Harmonizome
Disease-gene interactions from manually curated literature

ABCB1 (Inflammatory Bowel Disease 13)
SERPINE1 (Plasminogen Activator Inhibitor-1 Deficiency)
ELN, PYCR1 (Cutis Laxa; A skin disease characterized by skin that is loose, hanging, wrinkled and lacking in elasticity; it can also affect connective tissue in other parts of the body, including the heart, blood vessels, joints, intestines and lungs. (Human Disease Ontology, DOID_3144))
IRF6 (OROFACIAL CLEFT 6, SUSCEPTIBILITY TO)
CLDN19 (Hypomagnesemia 5, Renal, with Ocular Involvement)
SERPIND1 (Heparin Cofactor II Deficiency)
LOXHD1 (Deafness, Autosomal Recessive 77)
VPS45 (Familial myelofibrosis)
COG1 (Congenital disorder of glycosylation, type 2G)
CDT1, CDC6, ORC6, ORC4, ORC1 (Meier-Gorlin syndrome; An autosomal recessive disorder characterized by severe intrauterine and postnatal growth retardation, microcephaly, bilateral microtia and hypoplastic patellae. (Human Disease Ontology, DOID_0060306))
MPI (Congenital disorder of glycosylation type 1B)
EBP (Chondrodysplasia punctata 2, X-linked dominant)
HTC2 (Hypertrichosis congenital generalized X-linked)
SLC35A1 (Congenital Disorder Of Glycosylation, Type IIF; Congenital disorder of glycosylation type IIf (CDG-IIf) is an extremely rare form of CDG syndrome (see this term) characterized clinically in the single reported case by repeated hemorrhagic incidents, including severe pulmonary hemorrhage. (Orphanet Rare Disease Ontology, Orphanet_238459))
SP110 (Hepatic venoocclusive disease with immunodeficiency)
ABCB4 (GALLBLADDER DISEASE 1)
BMPR1A (Polyposis Syndrome, Hereditary Mixed, 2)
INS, ADRB1, REN (Ventricular Outflow Obstruction)
MRT11 (Mental Retardation, Autosomal Recessive 11)
SLEN3 (SYSTEMIC LUPUS ERYTHEMATOSUS WITH NEPHRITIS, SUSCEPTIBILITY TO, 3)
SLC26A2 (Diastrophic dysplasia; An osteochondrodysplasia that has_material_basis_in abnormal cartilage development due to mutations in the SLC26A2 gene which results_in short limb dwarfism. (Human Disease Ontology, DOID_14687))
PARK7 (Parkinson Disease 7, Autosomal Recessive Early-Onset)
GCK (Hyperinsulinemic hypoglycemia, familial, 3)
PAX3 (Craniofacial deafness hand syndrome)
ARX (Partington X-linked mental retardation syndrome)
H19, WT2 (Familial Wilms tumor 2)
MRT9 (Mental Retardation, Autosomal Recessive 9)
IDDM8 (Diabetes Mellitus, Insulin-Dependent, 8)
FLNA (Cardiac valvular dysplasia, X-linked)
MYP14 (Myopia 14)
